Organism: Homo sapiens
Source: TransmiR v3, ChIP-seq

Level 1: binding at a predicted promoter (10):
hsa-mir-12136, hsa-mir-335, hsa-mir-3913-1, hsa-mir-3913-2, hsa-mir-4706, hsa-mir-4712, hsa-mir-4999, hsa-mir-5004, hsa-mir-5087, hsa-mir-6780b

Level 2: binding at a promoter supported by high-throughput data (38):
hsa-mir-6759, hsa-mir-7106, hsa-mir-6751, hsa-mir-6806, hsa-mir-4453, hsa-mir-3940, hsa-mir-4651, hsa-mir-3662, hsa-mir-4748, hsa-mir-6758, hsa-mir-933, hsa-mir-6766, hsa-mir-30c-1, hsa-mir-1278, hsa-mir-1303, hsa-mir-638, hsa-mir-5009, hsa-mir-4642, hsa-mir-30e, hsa-mir-4738, hsa-mir-4485, hsa-mir-4779, hsa-mir-6866, hsa-mir-3162, hsa-mir-3198-2,
hsa-mir-4512, hsa-mir-4438, hsa-mir-555, hsa-mir-5094, hsa-mir-3909, hsa-mir-630, hsa-mir-7111, hsa-mir-6797, hsa-mir-3655, hsa-mir-1291, hsa-mir-6723, hsa-mir-6793, hsa-mir-3140

Transcription factor: GLI2 (GLI family zinc finger 2)
